Organism: Homo sapiens
Source: Harmonizome dataset TargetScan Predicted Nonconserved microRNA Targets
Set type: microRNA
Association: target gene-microRNA associations predicted using nonconserved miRNA seed sequences
Measurement: association by computational motif search

Genes (52):
ZNF714, CFAP74, TLR8, VWA2, XRCC2, SIRPB2, WDPCP, EXOC3-AS1, FUT6, CTC1, NLRP12, PTK6, LEP, ZNF563, SLC28A2, SLC44A4, ZBP1, PPM1B, APOBEC3D, RSPH1, CD68, PLIN3, COX20, SMPDL3B, DZANK1,
TNFRSF1B, ZNF841, FBXO44, GATAD1, CCDC69, ARL11, SHROOM1, ZNF549, TUBD1, PDCD7, GP1BB, CEP19, ZNF430, IDS, NFYB, ZNF197, F2R, DRC4, CSMD1, BORCS7, RFWD3, SULT2A1, MCM4, RNF222, KRT86,
CCL5, IFT22

Set: hsa-miR-4634
Link: http://www.targetscan.org/cgi-bin/targetscan/vert_70/targetscan.cgi?mirg=hsa-miR-4634
